Organism: Homo sapiens
Source: Enrichr library Virus-Host PPI P-HIPSTer 2020
Set type: human proteins that interact, or are predicted to interact, with a virus or viral protein
Resource: http://phipster.org/

Genes (9):
- STAT3 (signal transducer and activator of transcription 3)
- CDK2 (cyclin dependent kinase 2)
- GRB2 (growth factor receptor bound protein 2)
- ATM (ATM serine/threonine kinase)
- BAG3 (BAG cochaperone 3)
- FN1 (fibronectin 1)
- STAT1 (signal transducer and activator of transcription 1)
- SRC (SRC proto-oncogene, non-receptor tyrosine kinase)
- ARHGEF4 (Rho guanine nucleotide exchange factor 4)

Gene list: Human papillomavirus 117 E6
